L-methionine biosynthetic process
Danio rerio, Gene Ontology annotations

The chemical reactions and pathways resulting in the formation of L-methionine, the L-enantiomer of (2S)-2-amino-4-(methylsulfanyl)butanoic acid.

Identifier: GO:0071265
Synonyms: L-methionine anabolism; L-methionine biosynthesis; L-methionine formation; L-methionine synthesis
Parent terms: is a sulfur amino acid biosynthetic process; is a L-methionine metabolic process; is a aspartate family amino acid biosynthetic process
Aspect: biological process
Evidence codes: IBA biological aspect of ancestor

Genes annotated directly (2):
- mtrr (5-methyltetrahydrofolate-homocysteine methyltransferase reductase): involved in, IBA
- mthfr (methylenetetrahydrofolate reductase (NAD(P)H)): involved in, IBA
